Organism: Rattus norvegicus
Source: Rat Genome Database disease ontology annotations
Evidence codes: ISO sequence orthology

Genes annotated directly (1):
- Ccdc174 (coiled-coil domain containing 174): ISO from OMIM; ISO from ClinVar PMID:25741868

Further genes annotated to more specific terms (3):
- Tbck (TBC1 domain containing kinase)
- Unc80 (unc-80 subunit of NALCN channel complex)
- Nalcn (sodium leak channel, non-selective)

Disease: Infantile Hypotonia with Psychomotor Retardation
Identifier: DOID:9001343
Synonyms: CCDC174-RELATED CONDITION; IHPMR; SEVERE HYPOTONIA-PSYCHOMOTOR DEVELOPMENTAL DELAY-STRABISMUS-CARDIAC SEPTAL DEFECT SYNDROME
Parent terms: is a intellectual disability; is a Muscle Hypotonia; is a Psychomotor Disorders
Child terms with annotated genes: Infantile Hypotonia with Psychomotor Retardation and Characteristic Facies (3)
